Transcription factor: ZBTB41 (zinc finger and BTB domain containing 41)
Species: Homo sapiens
Database: ChEA3 tissue library, other lower GI
Content: genes co-expressed with the factor in samples of this tissue

Co-expressed genes (300):
PTAR1, DCUN1D1, LTN1, UBA6, ZNF24, ZBTB33, MANEA, G3BP1, LEMD3, TMEM106B, CAPN7, ZBTB44, MAP3K2, SMARCAD1, WDR36, BCLAF1, GABPA, RBM27, MARCHF7, CHIC1, CASD1, SNX13, STAG2, DNAJB14, LNPEP,
ZNF770, ELMOD2, ZNF654, AKAP11, MIB1, TASOR, BRAF, NEDD1, NAA30, BRWD3, SMAD4, SPAST, FBXO30, ZNF12, MBTD1, EXOC5, ZDHHC17, APPL1, TRIM23, SLC25A40, IREB2, RNF138, INTS2, NHLRC2, RBAK,
AGPS, GNPDA2, ARL5B, SMIM13, ZNF354C, HS2ST1, NUFIP2, CPNE3, SNX14, ZBTB11, CHML, SMARCA5, FBXO11, MIER1, AGL, GPR180, SLC25A46, ATF2, OSBPL8, ZNF17, UBE3A, RBM26, RB1, IPO11, SCYL2,
PPP4R3B, SOCS4, XPO4, PTBP3, LATS1, CPSF6, KLHL28, TRIM33, ACAP2, PJA2, TNPO1, SAMTOR, LRRC40, DCUN1D4, TMTC3, PIK3C2A, RC3H1, RCHY1, YOD1, ZNF780B, HECTD2, STRN, TMEM168, FMR1, FRS2,
G2E3, EPM2AIP1, CEP85L, HCFC2, TENT2, SMAD5, ZNF441, FBXO3, MSL2, CCNJ, MTX3, SP3, TOP2B, TMED7, TRUB1, FAR1, UHMK1, DZIP3, SLC25A36, SLC30A7, MYSM1, UBXN7, GTF2A1, XPO1, ETAA1,
VPS54, CLOCK, RANBP6, MINDY3, TLK1, RPE, RNF139, MAP3K7, KLHL9, TIGD7, SLC30A9, GXYLT1, ZFP1, ZNF92, ERGIC2, NUP58, MED13, ZMYM1, HAUS6, TBCEL, DPP8, CARNMT1, USP33, FEM1B, SENP6,
PPIP5K2, DCLRE1A, TRAPPC13, TNKS2, ZNF148, ALG10B, FKTN, PIK3CA, LARP4, CNOT6, SOS1, BIRC2, CHD1, ZNF644, YES1, ZNF181, RAP2A, CNOT6L, YTHDC2, PHC3, TMED8, POT1, ATAD1, FOXN2, RBBP9,
NMD3, RB1CC1, FBXL3, IMPACT, ITCH, TMEM33, CCNT1, BNIP2, ZNF510, CGGBP1, STAM2, WASHC4, UBA5, GPBP1, PDIK1L, LMBRD2, PCMTD1, LIN54, SIRT1, TMEM123, FPGT, AEBP2, ABHD13, DDX6, BROX,
IPO7, FAM8A1, DCK, FASTKD2, SMC6, TMEM184C, PTPN4, DIS3, EFCAB7, LYSMD3, PPP2R5E, AFF4, CEP120, NUP54, PTBP2, RPRD1A, ATP11C, ZBTB6, ANKRD13C, TBL1XR1, ARL5A, HNRNPLL, CMTR2, DCAF17, ZFYVE16,
FUBP1, MKLN1, PPM1A, TAS2R20, RASA1, PDS5A, ADAM10, ZMYM2, CANX, FHIP2A, PRKD3, SLC35A5, HLTF, ZNF117, LANCL1, TAS2R14, ABCE1, FBXO28, DIPK2A, PRPF40A, NRAS, MFN1, ZNF107, ZFAND4, ZFP62,
EIF2AK2, SYNCRIP, BMI1, CACNA2D1, SLC30A6, SCFD1, TMEM170B, QKI, PPP1CB, CCNC, ZHX1, BTBD1, ZNF33A, MATR3, KATNAL1, ARPP19, CACUL1, MFAP3, EPC2, PRKCI, ZBTB26, INTS6L, CNOT7, ETNK1, FAM76B,
WDR26, FAM13B, ARMC1, USPL1, ZNF624, PRMT3, PURB, TRAPPC8, ZFP28, NUDT21, ZNF184, ZNF207, AZIN1, TBC1D23, GUF1, ZNF146, TRMT1L, POLI, ZYG11B, HSPA13, PCNX4, VCPIP1, ZDHHC21, UBE2D3, IQCB1
